Disease: Ectopia Lentis
Species: Mus musculus
Database: Rat Genome Database disease ontology annotations
Description: Congenital displacement of the lens resulting from defective zonule formation.
Identifier: DOID:9004201
Parent terms: is a lens subluxation; is a Eye Abnormalities
Child terms with annotated genes: Weill-Marchesani syndrome 2 (1); Schwartz-Jampel syndrome 1 (1); isolated ectopia lentis (2); ectopia lentis with ectopia of pupil (1); Ectopia Lentis, Spontaneous Filtering Blebs, and Craniofacial Dysmorphism (1); Craniosynostosis with Ectopia Lentis (1); Microspherophakia (3); Microspherophakia and/or Megalocornea, with Ectopia Lentis and with or without Secondary Glaucoma (1)
Evidence codes: IMP mutant phenotype; ISO sequence orthology

Genes annotated directly (6):
- Hspg2 (perlecan (heparan sulfate proteoglycan 2)): ISO from ClinVar PMID:25741868
- Lrp2 (low density lipoprotein receptor-related protein 2): ISO from ClinVar PMID:25741868
- Ltbp2 (latent transforming growth factor beta binding protein 2): IMP PMID:33039488
- Sos1 (SOS Ras/Rac guanine nucleotide exchange factor 1): ISO from ClinVar PMID:17143285
- Fbn1 (fibrillin 1): ISO from ClinVar PMID:10533071; ISO PMID:15054843; ISO PMID:15733436; 6 more
- Asph (aspartate-beta-hydroxylase): ISO from ClinVar PMID:25741868

Further genes annotated to more specific terms (2):
- Adamts17 (ADAM metallopeptidase with thrombospondin type 1 motif 17)
- Adamtsl4 (ADAMTS-like 4)
